Transitional Principal-Intercalated Cell (id:612)
Homo sapiens, Enrichr library HuBMAP ASCT plus B augmented w RNAseq Coexpression

Set type: marker genes of a cell type
Resource: https://hubmapconsortium.github.io/ccf-asct-reporter/

Genes (102):
- ACE2 (angiotensin converting enzyme 2)
- AIF1L (allograft inflammatory factor 1 like)
- AQP2 (aquaporin 2)
- ARFGEF3 (ARFGEF family member 3)
- ARHGEF16 (Rho guanine nucleotide exchange factor 16)
- ARHGEF37 (Rho guanine nucleotide exchange factor 37)
- ATP6V0A4 (ATPase H+ transporting V0 subunit a4)
- ATP6V1B1 (ATPase H+ transporting V1 subunit B1)
- BBOX1 (gamma-butyrobetaine hydroxylase 1)
- BTC (betacellulin)
- C11orf52 (chromosome 11 open reading frame 52)
- CADPS2 (calcium dependent secretion activator 2)
- CAMSAP3 (calmodulin regulated spectrin associated protein family member 3)
- CDH16 (cadherin 16)
- CDS1 (CDP-diacylglycerol synthase 1)
- CFAP43 (cilia and flagella associated protein 43)
- CGN (cingulin)
- CKMT1A (creatine kinase, mitochondrial 1A)
- CKMT1B (creatine kinase, mitochondrial 1B)
- CLCNKA (chloride voltage-gated channel Ka)
- CLCNKB (chloride voltage-gated channel Kb)
- CMYA5 (cardiomyopathy associated 5)
- COBL (cordon-bleu WH2 repeat protein)
- CTXN3 (cortexin 3)
- DMRT2 (doublesex and mab-3 related transcription factor 2)
- EFNA1 (ephrin A1)
- ENTREP1 (endosomal transmembrane epsin interactor 1)
- EPB41L1 (erythrocyte membrane protein band 4.1 like 1)
- EPB41L4B (erythrocyte membrane protein band 4.1 like 4B)
- EPCAM (epithelial cell adhesion molecule)
- EPN3 (epsin 3)
- ERBB3 (erb-b2 receptor tyrosine kinase 3)
- ERBB4 (erb-b2 receptor tyrosine kinase 4)
- ESRP1 (epithelial splicing regulatory protein 1)
- FA2H (fatty acid 2-hydroxylase)
- FOLR1 (folate receptor alpha)
- FRAS1 (Fraser extracellular matrix complex subunit 1)
- FXYD4 (FXYD domain containing ion transport regulator 4)
- GAREM1 (GRB2 associated regulator of MAPK1 subtype 1)
- GPRC5C (G protein-coupled receptor class C group 5 member C)
- GRB7 (growth factor receptor bound protein 7)
- HID1 (HID1 domain containing)
- HSD11B2 (hydroxysteroid 11-beta dehydrogenase 2)
- INPP5J (inositol polyphosphate-5-phosphatase J)
- ITGB4 (integrin subunit beta 4)
- ITGB6 (integrin subunit beta 6)
- JPH1 (junctophilin 1)
- KIAA1217 (KIAA1217)
- KIF12 (kinesin family member 12)
- KLK6 (kallikrein related peptidase 6)
- LRP2 (LDL receptor related protein 2)
- MAL2 (mal, T cell differentiation protein 2)
- MAPK15 (mitogen-activated protein kinase 15)
- MECOM (MDS1 and EVI1 complex locus)
- MYH14 (myosin heavy chain 14)
- MYO5B (myosin VB)
- MYO5C (myosin VC)
- NEBL (nebulette)
- NPHS2 (NPHS2 stomatin family member, podocin)
- NPNT (nephronectin)
- PAX2 (paired box 2)
- PCLO (piccolo presynaptic cytomatrix protein)
- PLA2G4F (phospholipase A2 group IVF)
- PLEKHA6 (pleckstrin homology domain containing A6)
- PLEKHH1 (pleckstrin homology, MyTH4 and FERM domain containing H1)
- PTPN3 (protein tyrosine phosphatase non-receptor type 3)
- REN (renin)
- RNF183 (ring finger protein 183)
- SACK1B (scaffolding CK1 anchoring protein B)
- SCNN1B (sodium channel epithelial 1 subunit beta)
- SCNN1G (sodium channel epithelial 1 subunit gamma)
- SGK2 (serum/glucocorticoid regulated kinase 2)
- SLC16A9 (solute carrier family 16 member 9)
- SLC22A12 (solute carrier family 22 member 12)
- SLC22A2 (solute carrier family 22 member 2)
- SLC22A6 (solute carrier family 22 member 6)
- SLC22A8 (solute carrier family 22 member 8)
- SLC26A7 (solute carrier family 26 member 7)
- SLC28A1 (solute carrier family 28 member 1)
- SLC44A3 (solute carrier family 44 member 3)
- SLC47A2 (solute carrier family 47 member 2)
- SLC4A9 (solute carrier family 4 member 9)
- SLC6A13 (solute carrier family 6 member 13)
- SLC6A18 (solute carrier family 6 member 18)
- SLC9A2 (solute carrier family 9 member A2)
- SMTNL2 (smoothelin like 2)
- SOWAHB (sosondowah ankyrin repeat domain family member B)
- TDRD5 (tudor domain containing 5)
- TFCP2L1 (transcription factor CP2 like 1)
- TMEM125 (transmembrane protein 125)
- TMEM139 (transmembrane protein 139)
- TMEM174 (transmembrane protein 174)
- TMEM207 (transmembrane protein 207)
- TMEM61 (transmembrane protein 61)
- TPD52L1 (TPD52 like 1)
- TSPAN1 (tetraspanin 1)
- TSPAN12 (tetraspanin 12)
- UMOD (uromodulin)
- USH1C (USH1 protein network component harmonin)
- VTCN1 (V-set domain containing T cell activation inhibitor 1)
- WWC1 (WW and C2 domain containing 1)
- ZNF385B (zinc finger protein 385B)
